Phenotype: abnormal spleen development
Species: Rattus norvegicus
Database: Rat Genome Database, Mammalian Phenotype annotations
Description: aberrant formation or incomplete differentiation of the organ that filters blood and stores red corpuscles and platelets
Identifier: MP:0009323
Synonyms: abnormal spleen formation; abnormal spleen organogenesis; abnormal splenic development; spleen dysgenesis; splenic dysgenesis
Parent terms: is a abnormal spleen morphology; is a abnormal immune system development

Genes whose perturbation gives this phenotype (1):
- Ednrb (endothelin receptor type B): PMID:22975636
